Organism: Caenorhabditis elegans
Source: Alliance of Genome Resources disease annotations
Evidence codes: IEA electronic annotation

Associated genes (5):
- apb-1 (AP complex subunit beta): implicated via orthology, IEA based on Ap1b1 (Mmu)
- kpc-1 (Furin-like protease kpc-1): implicated via orthology, IEA based on Pcsk5 (Mmu)
- R05G6.5 (Uroporphyrinogen-III synthase): implicated via orthology, IEA based on nme5 (Dre)
- slt-1 (Slit homolog 1 protein): implicated via orthology, IEA based on Slit2 (Mmu)
- tbb-4 (Tubulin beta-4 chain): implicated via orthology, IEA based on Tubb4b (Mmu)

Further genes annotated to more specific terms (3):
gasr-8, nekl-4, rpap-3

Disease: primary ciliary dyskinesia
A ciliopathy that is characterized by impaired function of the cilia lining the respiratory tract (lower and upper, sinuses, Eustachian tube, middle ear) and fallopian tube.
Identifier: DOID:9562
Synonyms: immotile ciliary syndrome
Parent terms: is a Ciliary Motility Disorders
Child terms with annotated genes: Kartagener syndrome (2); primary ciliary dyskinesia 48 (1); primary ciliary dyskinesia 28 (1); primary ciliary dyskinesia 33 (1); primary ciliary dyskinesia 44 (1); primary ciliary dyskinesia 45 (1)
